Polymerase switching
Homo sapiens, Harmonizome dataset Reactome Pathways 2024

Link: https://reactome.org/PathwayBrowser/#/R-HSA-69091
Set type: pathway
Association: protein-pathway associations from curated pathways
Measurement: association by literature curation

Genes (14):
- RFC2 (replication factor C subunit 2)
- RFC4 (replication factor C subunit 4)
- RFC5 (replication factor C subunit 5)
- RFC1 (replication factor C subunit 1)
- POLA2 (DNA polymerase alpha 2, accessory subunit)
- PCNA (proliferating cell nuclear antigen)
- PRIM2 (DNA primase subunit 2)
- POLD1 (DNA polymerase delta 1, catalytic subunit)
- POLD2 (DNA polymerase delta 2, accessory subunit)
- POLD4 (DNA polymerase delta 4, accessory subunit)
- POLD3 (DNA polymerase delta 3, accessory subunit)
- PRIM1 (DNA primase subunit 1)
- RFC3 (replication factor C subunit 3)
- POLA1 (DNA polymerase alpha 1, catalytic subunit)
